microRNA set: response to bacterium
Species: Mus musculus
Database: miEAA, miRPathDB GO Biological process mature

microRNAs (4):
mmu-miR-1960, mmu-miR-3078-5p, mmu-miR-369-5p, mmu-miR-378a-3p
